intracellular distribution of mitochondria
Arabidopsis thaliana, Gene Ontology annotations

Any process that establishes the spatial arrangement of mitochondria within the cell.

Identifier: GO:0048312
Synonyms: mitochondria positioning within cell; mitochondrion positioning within cell
Parent terms: is a mitochondrion distribution
Aspect: biological process
Evidence codes: IMP mutant phenotype

Genes annotated directly (1):
- NOXY38 (tetratricopeptide repeat (TPR)-containing protein): acts upstream of or within, IMP PMID:14617080
